# methionine adenosyltransferase activity

Organism: Canis lupus familiaris
Source: Gene Ontology annotations
Aspect: molecular function
Evidence codes: IBA biological aspect of ancestor; IEA electronic annotation

Catalysis of the reaction: ATP + L-methionine + H2O = phosphate + diphosphate + S-adenosyl-L-methionine.

Genes annotated directly (2):
- MAT2A (methionine adenosyltransferase 2A): enables, IEA; IBA
- MAT1A (methionine adenosyltransferase 1A): enables, IEA; IBA

Identifier: GO:0004478
Parent terms: is a transferase activity, transferring alkyl or aryl (other than methyl) groups
